Organism: Homo sapiens
Source: DGIdb

Targets (4):
- SSTR1 (somatostatin receptor 1): agonist; GuideToPharmacology, TTD, TdgClinicalTrial
- SSTR5 (somatostatin receptor 5): agonist; CIViC, GuideToPharmacology, TTD, TdgClinicalTrial
- SSTR2 (somatostatin receptor 2): agonist; GuideToPharmacology, TTD, TdgClinicalTrial
- SSTR3 (somatostatin receptor 3): agonist; GuideToPharmacology, TTD, TdgClinicalTrial

Compound: PASIREOTIDE
